chrX 141091501 141093698
Sus scrofa, miEAA, miRBase Cluster precursor

microRNAs (2):
ssc-mir-105-1, ssc-mir-105-2
